Organism: Homo sapiens
Source: Harmonizome dataset GeneSigDB Published Gene Signatures
Set type: PubMedID
Association: gene-PubMedID associations by PubMedID of publication reporting gene signature
Measurement: association by data aggregation

Genes (45):
FEZ1 WDR76 CENPF DLGAP5 CCNB2 UBE2C CDC45 CHAF1A UHRF1 RAPGEF4 DGAT1 PTTG1 BARD1 DIPK1A NUP210 SLC7A1 MTHFD2 PRC1 ANK2 GJC1 RRM2 PIMREG SHMT2 TK1 PCGF1
CENPU SLC16A1 SMC4 TPX2 NPM1 NUSAP1 CDKN3 ASF1B AURKA RNASEH2A TOP2A TTK RIOX2 SGO2 STAMBPL1 CHMP7 SLC39A14 ERCC1 ARAP3 MICALL1

Set: 15994935-Table3b
Study: PMID:15994935
Link: http://genesigdb.org/genesigdb/signaturedetail.jsp?signatureId=15994935-Table3b
